Organism: Danio rerio
Source: Alliance of Genome Resources disease annotations
Evidence codes: IEA electronic annotation

Associated genes (2):
- daxx (death domain associated protein): implicated via orthology, IEA based on DAXX (Hsa)
- nap1l1 (nucleosome assembly protein 1-like 1): marker via orthology, IEA based on NAP1L1 (Hsa)

Disease: appendiceal neoplasm
Tumors or cancer of the APPENDIX.
Identifier: DOID:11240
Synonyms: appendiceal neoplasms; appendix neoplasm; neoplasm of appendix
Parent terms: is a intestinal benign neoplasm; is a Cecal Neoplasms
